CTCFL_K562_hg19_2 (part 1 of 2)
Homo sapiens, Harmonizome dataset ENCODE Transcription Factor Binding Site Profiles

Set type: transcription factor binding site profile
Association: gene-transcription factor binding site profile associations by binding of transcription factor near transcription start site of gene in cell line
Measurement: transcription factor DNA-binding by ChIP-seq

Genes (3821):
FBXO7, MIR4651, NR4A3, CAMTA2, MYL9, LYRM9, MRPS2, HSD17B1, CCDC88C, TRIP13, BAX, GALT, SRSF8, LOC100630923, MIR760, ZFP91, RNF216P1, ACOX1, MIR3680-1, ARPC3, SOX10, FHIP2A, INTS7, N4BP3, DBP,
COX6A1, FAM162A, CRYAA, WDR75, CRBN, ZNF684, TREH, CFAP69, BAZ1A, KLF7, NTMT1, CERCAM, AP5S1, FOXO3, MIR762, LSM11, NR2F1, ZFTRAF1, EPCIP-AS1, SNAR-I, C1R, THUMPD1, FBXL8, TMEM92, JAG2,
FMNL3, KIF22, PRSS41, TSSC4, CABP1, POU2F1, OTUD4, DOCK6, NEURL2, HADHB, TPX2, VPS8, EIF2B1, SORL1, SNRK, CTNNA3, PRELID2, EHD4, UQCRH, NOP10, HYCC1, RANBP1, KMT2D, STARD10, VSTM2B,
JARID2, FLJ44511, NELFB, POLR1B, KBTBD3, CUL5, UBAC2-AS1, PCIF1, CNNM3, ZCCHC9, CHST11, FIBCD1, GPR37, ZNF598, LTBP1, B4GALT6, PHF7, PES1, HAPLN4, KCNK15, NCAPD3, SNORA61, STAG3L4, OAS2, LANCL2,
PHLPP1, UQCC4, CCND1, BRWD3, MAT2A, ANO5, KANSL2, CFAP410, FRMD6-AS1, MAU2, GMPPA, H6PD, KMT2C, RNU5D-1, GALNT11, RHPN1, ABCA2, PCDHAC1, TFEB, STAT6, GTF2H3, ACBD6, DROSHA, UBE2V2, GALNT2,
SHB, RIPOR3, NECTIN1, MIR153-1, SFR1, PPARGC1B, SCAND1, INTS15, PHAX, KIF12, PVRIG, ARIH2OS, TMEM62, BECN1, CALCR, HMSD, PDGFRL, CACYBP, RNF25, ZBTB33, BRD9, NTRK1, TRAF7, SRCIN1, LRRC10B,
GUSBP2, GCLC, GFER, MORN5, TWF2, SLC2A11, ZFAS1, COP1, SH3GL1, USP12, IPO8, RALB, TBX21, PRKAA1, HMGXB3, SLC1A5, RASGRP2, ST3GAL2, SH3KBP1, DHPS, FAM66B, ROM1, ZNF697, ABCA17P, ISY1-RAB43,
PTBP3, FLJ42351, GLUD1, DLL4, FAM193B, TMEM208, CHD9, TSR3, NMUR1, ANP32B, QPCTL, H1-10, KCTD17, BTG1, TDP2, PCBP2, CTBP2, SOFU1, TBCE, MAP3K5, LCLAT1, YIF1A, THAP2, SPATS2, RPL7L1,
MRPL34, HCG11, SURF2, PACS1, KPNA3, IPO13, EXOG, TP53I11, TUBB2B, NIP7, LGALS8-AS1, CEP135, TFIP11, IRAK1BP1, ARMC10, MLLT11, EIF4EBP1, MIR365A, ORC6, SEC24B-AS1, C22orf46P, FHOD1, ZNF25, RDX, ZNHIT2,
USP45, ADAM17, ITGB2, NOB1, TM2D3, WNT2B, NRXN2, POLR2J, UBE2E3, SNORA70, APBA3, CARM1, APBB2, RTN4R, SNORD12C, ZDHHC14, SMCHD1, SLC35E2A, PGCKA1, WDR62, ERAL1, SLC66A1, CPLANE2, ROBO3, PEX1,
BCL2L11, RRS1, PA2G4, RCOR3, AFMID, PFDN4, IRX6, CCER1, CCT2, WDR74, MIR4658, TMEM243, TSR1, CLEC16A, HECTD1, GPSM2, IRF9, RBM48, CDC42EP4, UGT8, FGFR4, SCARNA16, CREG2, ELF4, CSTF3,
DENND4B, DHX34, PHKA2, PSRC1, POMT2, PSMG3, CDK17, RRAGB, FGD6, KMT2E, PIGZ, CETN1, ABHD5, PROCA1, GON7, MATN1, TYW2, PIERCE1, FAM78B, AGRN, ZNF385A, LONRF1, AKAP17A, GAB4, LOC100132356,
MFGE8, ANKRD39, MIF, VPS4A, MGRN1, TRIB3, IGF1R, LOC100507373, DUSP4, ADM, GNPTAB, WDR82, MARCHF2, KIAA0040, SNU13, NWD1, REXO1, MCTS2, P4HA1, FGFBP3, LCTL, MIR3684, AGFG1, CENPS, HERPUD2,
B3GALT4, WDR89, PRSS27, ULK3, ZGRF1, PIK3AP1, ABCC1, ZNF460, COA5, BEND6, SIAH2, ANGPTL5, ANKLE2, AGMAT, EIF5B, SERF2, USH1G, STEAP2, SRXN1, TMEM109, CCDC142, HES3, SERPINI1, TEDC1, FMC1,
SLC25A44, VPS35L, UNKL, SCN3B, SEMA5B, PHF19, CREB3, MAP4K5, FDXACB1, DTL, ERI2, GDF6, TMEM50B, BCAP31, COG2, STARD5, TMEM185B, CEBPB, FZD1, TMEM64, DGAT1, POFUT3, EML1, H2AC25, ARHGEF39,
NPRL2, ITFG2, TADA2B, LACTB, USP27X, CCDC184, KCNJ11, CDS2, SLIT3, MECR, CCDC127, PGAM1, IGF2R, STXBP3, TTPAL, CEMIP, LUZP1, SPSB3, POGLUT2, PCNX3, TTC31, BRD7, CDC42EP2, IFIH1, PNPLA4,
SUGCT, MIR320B1, AP4E1, SLC6A8, MIR4767, KLHL8, RMRP, DDX39A, MAZ, INE1, GLB1L2, ECE2, MEIS2, PAIP1, NFKBIE, ZNF236, BANP, KCTD18, SNHG11, C1GALT1, MGC12916, LOC284395, ZNF783, LOC100289561, SLC35B4,
HCRT, RAC1, TPGS2, ERMARD, CYB561D1, VSTM2L, DSE, ACIN1, GOPC, ANO6, STIP1, CFAP68, IRGQ, CDCA8, ZNF384, RUNDC1, MIR663A, USP25, CYP46A1, IL6R, AFDN-DT, FAM117B, PPP1CA, RPLP0, TTC22,
KAT6B, FAM156A, EIF3G, MAST1, ITGA9, TAF6L, SPRY4, CEP126, LRRC20, PLAGL1, CREB3L1, ERLIN2, MAP3K11, NR2C2AP, R3HCC1, TNFRSF11A, ORC1, GATAD1, CCDC43, ODAD4, ARK2N, CXXC5, PAGE4, TRPC2, SNX19,
TRAPPC5, UBA6, COIL, VDR, MRGPRX4, ALPL, IGFBP4, MARF1, NUDCD3, GABPB2, ITPRID2, GOT2, MTFR1, EMID1, TMEM123, TRAPPC3, SRSF10, COL23A1, CTDSP1, CBX2, FAF2, MLNR, FAM215A, GNPTG, SRPX,
ADIPOR1, ZNF76, IER3IP1, MISO1, TM6SF1, PAQR3, FOXA3, CDC42SE1, SNORA44, POLR2J4, HYOU1, PRMT3, ZDHHC18, NDUFB7, ZNF702P, HFE, PCOLCE, SLC60A1, RPAP3, MIR200C, HERC5, BTBD1, DEPTOR, KCNAB2, CCDC97,
PTPRS, GAD1, PHLDA1, ATP5MJ, UTS2B, TRIM13, UBFD1, HS6ST1, CABLES2, PHLDA2, LOC645513, C14orf119, FLNA, TSC22D4, ARID2, CIART, ZNF268, DIRC3, MKNK2, FSIP2, TMEM179B, PPP4R1, NRARP, RAB12, IDH1,
AFDN, MYL6B, DYNC1LI2, BCS1L, RABGEF1, KLHL22, TTLL4, RPL36AL, CISD3, UNC50, FOXD2, PDLIM7, TMEM219, CCS, NFE2, RALGDS, ZDHHC8BP, CHPF, CDCA4, PGAP2, DNAAF3, GPAT4, ACTB, GAS2L1, PIGC,
PDCD4, CDH24, LRRK1, TCN2, MARCHF7, TRIM8, CFAP184, MORF4L2, NOL4L, ZNF883, IRF1, DESI2, MBLAC2, NPPB, LRP1, GAPVD1, ARL6IP6, NFKBIA, MAD2L1, ALDH3B1, COXFA4L3, ROCK2, ATL1, KLHL30, CALM2,
MAP4K2, KIFC2, RAB14, TBC1D2B, BAK1, TAFA3, SNORA84, BHLHE40, ZNF540, DYNLL2, NUDT7, GAS6, C2orf42, TGFB1, SRPRB, ZNF772, TRAK2, ZNF692, FAM167B, SMARCD2, NR2C1, LENG8, CDR2L, SNRPD2, PKN2,
NDST2, CSRP2, HIBCH, CREG1, RBM8A, MRPL14, POFUT2, PABIR1, LOC100288069, MIR2861, CLCN2, USP38, ZNF22, LOC100507577, ZNF324B, HFM1, ABCB10, SLC25A48, MIR19A, DIAPH1, NIPAL3, ATP6V0D1, ABCB8, HAX1, MAPRE1,
TRAPPC12, LOC100268168, MIR18A, UCK1, RPL26L1, CXorf38, CUX1, CXXC1, MRPL41, CEBPA, ATE1, GYG1, GATB, TMEM143, GLUD2, CARS2, MYO15B, TMEM201, CIAO1, ZNF815P, YTHDF1, LOC440600, ABCC5, SMIM12, RSF1,
CEBPG, ROCK1P1, BRSK2, PSMC3IP, CAMK1D, METTL23, PRP4K, MELTF, PRR14, EEIG2, FEM1A, FAM171A1, PAX5, ENOPH1, GGNBP1, MTURN, GINM1, LINC00221, CENPF, DDB1, FABP5, SMIM11, PRSS12, RAD51L3-RFFL, SOCS1,
ESS2, NUBP2, FAABTP, LOC150776, NECAP2, ZDHHC4, ARL4C, GSS, UNK, KLF1, RCOR1, PPY, MIR141, STK35, ETFA, KISS1R, MICAL2, CRIP1, TIMM44, SFN, ARL2-SNX15, PKHD1, ADAM10, TCTN3, TPPP3,
SEC14L1, MAP3K15, VTRNA2-1, CCDC90B, RADIL, RAB3A, ADAMTS3, TAF7, SLC39A14, ELMOD2, ANO8, AGPS, OTUD3, ZNF3, NPC1, ZNF554, PNPLA7, CCDC12, CX3CR1, SMPD2, STAU2, PIR, CCDC24, ASF1A, SNAR-H,
CPAP, NPDC1, KRTCAP2, ACBD5, POLR2J3, SEPT5-GP1BB, LINC01465, TLCD5, ZNF337, ELL3, FSAF1, SH3GL3, PPP1R14A, ZNF620, RAP2C, NAPA, SDC1, LZTS2, MTG1, ISCU, FBXO42, MACF1, TMEM114, TRIM45, FOXP4,
LOC728743, TXNRD3, ZMIZ1, PTGR1, C1orf220, GATA3, GTPBP8, SLC9A5, QRFP, PSMB1, ZNF746, DNAJC22, HMOX2, ZNF358, AGBL3, COL26A1, IFT43, C15orf40, CPA1, RIC8B, GLIS2, LPCAT4, DENND10, MRPS33, NDE1,
EGR1, MED14, QSER1, ZNF589, YTHDF2, RCOR2, COQ10B, NHEJ1, TRA2B, KPTN, TOMM6, SEPHS1, WDR19, MOB3A, ALG5, TESK2, NCOA4, EPN3, METTL21A, CFAP58, PCDHA4, HOOK2, ATMIN, ZNF611, ANXA2R,
RHEBL1, USP42, WWP2, RILP, SPTBN5, CDC37, H2BC15, UPF1, OMP, INPP5E, TSC22D2, DPEP3, LY6K, SFTPA2, LLGL2, RILPL1, KIF13A, ZNF664-RFLNA, ANXA5, MIR142, NME2, APRT, NCAPG, EXOSC6, BTF3L4,
MIB2, STK4, JUP, SPRYD7, SCARNA13, PLEKHA2, SNORD42A, P2RX4, KCNK12, TAF1C, ARF5, PIK3R2, C5orf34, IFFO1, LENG9, ATP9B, HES4, PNISR, TMEM102, RTN4, PCK2, GMPS, ABCC10, DHFR, ZCCHC8,
RPP40, MESP2, MYO1D, AP3M2, CCNF, PCGF1, DEFB123, CMTM4, TKFC, NKD2, MGAT2, RHCG, ADGRB3, LOC642236, HTR7, IQGAP1, KIF5A, BACC1, BPGM, SH2B1, DEAF1, PRMT2, TUBB4B, DDAH1, MDN1,
NUAK2, CREB1, SLC26A6, LINC02875, HNRNPAB, B4GALT7, PSMA3, FAM241B, HTT-AS, TOMM20, HBEGF, GMIP, BPNT1, TESK1, DHX35, ZNF142, DNLZ, ZFX, TMX4, CMPK2, SNORA52, MIGA2, BCAT1, MICALL1, IRF3,
NBR1, COMMD6, CCDC92, RBM34, CPSF6, ZNF202, PCM1, RGS9, GRINA, SEMA4B, HSPA12A, BCL2L12, GPR37L1, NCBP3, RAD51D, DCAF5, MRPL42, ALG12, KAT2B, MIR4738, ARPC5, NRTN, LOC100130417, BLOC1S1-RDH5, PRPF38A,
MIR3687-1, POFUT4, SMUG1, CMPK1, METTL8, LMTK2, PFKFB2, ZNF768, RNF187, LAMP1, ADNP, KCNB1, PDE4A, PACC1, TRIO, CLCN7, RPL39L, CADM1, NIPSNAP2, SNORD54, CTCF, PTK6, HINT1, FAR1, SNORA6,
RASD1, SNORA14B, GSE1, PXN, CRELD2, FAM171A2, MIR636, ZHX1-C8orf76, PIGW, COL16A1, SHROOM1, MAFF, FSCN1, PKNOX2, SNRPF, PIGB, PNCK, N4BP1, TMEM120A, NPHP4, TMEM82, BCL2, JKAMP, SPEF2, LOC100506368,
KLHDC8B, U2AF2, FBXO6, TM7SF2, MGA, KCNH8, RALA, SHARPIN, C19orf47, ALKBH4, PIK3R3, TUBGCP2, RBBP4, SMARCD1, BORCS6, TMEM167B, KDM1A, ZNF280B, ABCA3, NAA38, AURKAIP1, RHOC, MED4, CENPV, U2AF1,
TNFAIP3, KIAA1671, PAGR1, TIPARP, RPS3A, EHD3, GIPC3, CDC14A, LINC00229, ANKRD13B, DCLRE1B, NDRG3, RUVBL2, MRPS22, TSPYL1, NOMO1, GPR142, EPB41L5, MIR425, TOMM40L, BEX5, FBXL13, GXYLT2, BNIP1, TMPO,
MRPL39, SAT1, SH3BP5L, ALOX12P2, ZNHIT1, PCOTH, AGO1, NEURL3, TRIM65, WBP2, LOC100130950, MIR4740, SYCP2L, PLCB2, KCNA7, DENR, FANCF, PYM1, BEND4, DENND3, PSTK, MIR4757, KAT8, YKT6, FAM32A,
TMEM63B, LOC727710, TMT1B, ESAM, RNF214, ABO, SH3GLB1, NFS1, CENPS-CORT, RAD21, RWDD3, JADE1, MIR148B, NPTXR, MED17, SNX30, SLC16A1, MEGF8, HAUS7, PCCB, ITM2B, TUBGCP4, PPFIBP2, RCAN1, MRPS16,
RBM3, FEM1B, GGACT, PRDX1, SAMD10, CLTB, FUCA2, MIR191, EIF2B5, ZDHHC13, PGLYRP1, GLRA3, LOC100507501, F10, SKA3, STMP1, ATP6V0C, PAFAH1B1, HERC3, ZNFX1, CGB2, PLEKHG4, XKR4, ANKRD52, OAF,
MRPS12, WRNIP1, AARSD1, JADE2, CCN1, SNORA17A, NRG2, FRG1BP, CXCL12, NMRAL1, ADSS1, STOM, GPR17, C1orf159, TMEM11, PRDX6, BAHD1, SPPL3, LRRC71, OTX1, ERCC4, ATCAY, ACHE, SDC3, PAK1,
UBC, TNS2, SLC7A6, SRBD1, F2R, MAF1, HRAS, GNAS-AS1, FAT4, GBE1, PRPF6, SLC25A5, DMAC2L, HSPB7, NEK5, VCP, PUDP, NDUFB11, SPEG, CMTM3, MORC2, BYSL, ELL2, BICDL3P, EPC2,
ALG13, GGA1, MUS81, UBE2L6, PLEC, NECAB2, CCNT1, STYX, SLC26A10P, SMPD4, DTD1, NOL11, TBCC, CCDC174, OSBPL7, RIDA, ZBTB40, LIMA1, SPHK1, CCDC144BP, DEDD, INTS1, UTP3, SESN1, LOC642852,
CASP9, BOD1L1, BAIAP2L1, WDR86, HCFC1R1, LOC81691, DEGS1, C1orf174, PEAK1, LOC439994, PFKM, WARS2, KLHL15, LRRC59, NPR3, TMEM132E-DT, SPATA24, MIR193A, MED23, RPS6KA5, FUT2BP, CDK3, KLF5, CCDC175, TBX1,
SEMA6B, RBBP6, STAG1, SNRPE, ALMS1, TTC33, BIVM, GCLM, DDHD1, WDR26, SLC25A22, CILK1, TNFRSF1B, SPECC1, KLHL42, FAM131C, HCN3, ZC3H7B, PRKCE, PPIF, TOP3B, PCYOX1, BRMS1L, BATF2, AARS2,
NOL9, ANKRD18DP, PLEKHH3, RASA2, TOX4, MASTL, LINC00466, SNHG10, EPRS1, EME2, TNFRSF12A, EPHB4, ADIRF, PCSK6, TMEM18, MARCHF8, AXDND1, PRKAB1, RPL10, PARK7, RNF216, MIR4712, MIR100HG, CLN3, RAB32,
CHCHD10, ZFTA, MAFA, SLC30A10, RAB11FIP1, NOM1, SAMD4A, FXYD7, GEMIN7, CHGB, MUC1, MIR4761, PSMD11, PEX12, ZNF34, COX11, LOC440700, MIR33B, PRSS21, DENND10P1, EP400, NFYC, DZIP1L, ABT1, H2BC8,
OSGIN2, ASNSD1, DNM1, SMYD3, AFG3L2, STC2, ESYT1, BCRP2, REEP4, ATP6V1F, MYO5B, ANKRD46, SCAF4, ERBIN, JMJD6, HS3ST3B1, SUDS3, CBLN1, CTIF, MIR4488, PPP1R9B, PSMD6, SERPINB1, ZNF33A, CES3,
SERTAD1, CASC3, POLR1G, SNORA13, SFT2D3, SFRP4, MTERF1, MIEN1, EPHX1, PRMT5, BMI1, MTFP1, TBC1D14, PLPP6, TMEM200B, VSIR, IWS1, MST1P2, COL14A1, KLHL12, H2AX, SRF, CEACAM5, PABPC4, SRGAP1,
DNAAF9, ZNF674, TLCD1, LINC00574, SPATA2L, XYLB, CCND3, KIFAP3, MAPK1IP1L, ZCCHC4, GLUL, TOX, LOC100288181, CDC42BPA, SCO1, RRAGA, SCO2, NLRP8, OCA2, TARBP1, POLDIP3, SDK1, TCERG1, TSLIG1, GDPD1,
PLEKHG7, MTMR1, TULP2, AFF1, PRAME, NUDT18, RPS19, LINC00240, EID1, CBL, WNT1, RPL32P3, IDE, TMEM239, ATP5F1D, NSMAF, SACK1H, SAXO4, PRICKLE3, ATG2A, TSPAN7, PPP6R2, SLC16A13, FAM124B, HDGFL3,
CSRNP1, ELK4, PCNP, MIR4469, PLCL1, GSTZ1, RPS15, C1orf52, ST3GAL5, NOXA1, LOC100192426, FAM133B, NCKIPSD, POU3F1, DIPK1A, MIDN, KIFC3, ESCO1, CRK, CHP1, TIGD1, MZT2A, COCH, SIX5, HEBP2,
FBXO34, CARD9, SMAD7, TRRAP, HMG20A, CCDC59, RPIA, NT5C, MAP2K1, HINT2, MAFG-AS1, SNORD60, KDELR1, PEAR1, CRYBG1, UBQLN4, WDR27, FAM220A, OTOP2, SURF1, HYAL2, EDC4, ENTPD7, GSTA4, ITGB3,
PCDHB9, ZMYND19, TEX11, ZNF808, RAB33B, TPTEP1, EIF1B, CSNK1G2, POP7, RAP1B, CIZ1, DNPH1, ANKRD63, FBXO4, NOG, KCNH4, XXYLT1, ITGA10, FAM149B1, LHB, NEDD4, FAM174C, ESRP1, PPP1CB, MEAF6,
CCDC87, SNORA14A, ZFP91-CNTF, YAF2, SNX17, MED26, ZNF649, GALNT12, ATM, PNMT, CYS1, GDPD3, KATNA1, PGRMC2, SNORD116-3, DCXR, TWSG1, PRSS48, REXO2, OXTR, LOC391322, PEX5, RPP14, CFD, LOC440117,
SRD5A3, CSRNP2, ATP1B3, GAA, MED11, GLTPD2, C3orf80, TTC5, MIR4515, RPL36A, FLOT2, CCZ1, KCNC3, ERBB3, NCAPH, EFCAB13, PRPF40B, TEAD4, ZNF573, DOCK5, LINGO1, NUDT15, TRMO, IDH3G, ELAVL3,
CHLSN, NEMF, PHKG1, TOLLIP, C2CD4A, GLRX5, CDC34, BCAS4, TTC7A, TMEM127, SAMHD1, COL20A1, SMTN, PDZD9, PIGV, GFI1, PPRC1, ANKRD20A4P, RAVER2, MRPL50, SLC25A51, ZNF639, E2F1, HSD17B14, NHERF1,
FSD1, LOC286190, H2AC4, OVCA2, SVIL, PROSER2, ADSL, DDOST, TERF2, CT45A1, ROMO1, ASB6, CTSA, SAMD1, PTPN11, MLLT1, NOP53, BLOC1S2, MMAA, PPOX, WDFY2, ADAMTSL4, ZNF607, FUBP1, POMGNT2,
NRBF2, OTULIN, EXD3, NFE2L2, ANKRD20A3P, FAM78A, INKA2, VOPP1, DAPK2, ZNF480, NKD1, FAM24B-CUZD1, FAM221A, PHLDB1, EXOC5, ATF6B, RPL15, PCNX1, ZNF180, PUM2, TAGLN2, EIF2S3, EFHD1, KRABD5, GNPDA1,
PATL2, C16orf95, ALKBH5, DISP3, FBL, BTG3, PRR23C, TMEM80, CNIH1, FAM3C, SMARCC2, MIR3913-2, LINC00475, SNAR-G1, MZT2B, TYRO3, MIR3651, GGT6, CCDC137, TBX10, YOD1, CDC25B, RANGAP1, CACNB3, SCML2,
THBS1, CYP51A1, PTPN18, DAZAP1, MRPL11, OIP5, KCTD19, ARTN, CTXN1, FADS1, PRDX5, ZBTB42, LRRC36, GPN3, VSIG10L, CNMD, DUSP14, ALKBH2, CASKIN2, DYSF, H3-3B, JMJD8, NECTIN2, RUBCN, NHSL1-AS1,
HOMER3, H2AC8, SNORA16A, TMEM65, RWDD1, POLR2D, DNAAF2, POLR3E, AIRIM, C2CD5, MEX3B, CCDC71L, SSR4, AKAP1, HRK, SELENON, ZNF664, OR2A14, SLC60A2, KCTD6, FOXG1, THBS3, KLC2, C1QBP, F11R,
METTL5, DEK, FCHSD2, ZNF582, SOCS3, CPED1, RFC2, CLUL1, IL12A, INPPL1, GATAD2B, SMIM5, UTP23, CA2, UBE3A, HPCAL1, CDYL2, PDE8A, NFKB2, ICAM1, KCNQ1OT1, SPAG1, RAD52, MACIR, WDFY3-AS2,
AP4B1, RAB8A, RANBP3, NCK2, CNDP2, BBS12, ZC3HAV1, HUNK, GJC2, KIF21A, VPS26B, ZCCHC3, LOC729609, PLEKHA8P1, IARS1, PCMTD2, TRIP4, MIR17, NSFL1C, IPO9, PARP3, FHIT, ALX4, SIRAL2, PURA,
SLC18A1, FRMD4B, ECI1, ZFYVE28, GTF2F1, LACTB2, CCZ1B, AP1B1, FCHO2, BLOC1S3, TMEM221, BTF3, URB1, CUTA, SSH2, HEXA-AS1, ZKSCAN8, SRP9, ITPR2, PCGF2, EEIG1, EEF2K, TMEM150A, NAGPA, SMG7-AS1,
RASGEF1C, CLEC11A, CYRIB, PRPF40A, PTRHD1, IQGAP2, FSTL4, MACC1, CIAO3, MIR3189, ECHDC3, ARHGEF2, RPGR, TAS1R1, SUMF1, FAM216A, STOML1, TMEM52, HELZ, BACH2, ALK, VIRMA, GRK6, ZMYM2, AVPI1,
BEND3, DALRD3, CFL1, IER3, PIM2, FYTTD1, MRPL23, TRAF6, IFT81, TMEM245, TMEM256-PLSCR3, CBX6, LENG1, FUT8, TRIM46, PPDPF, SERTAD2, BRPF1, GPR160, NDUFB6, FAIM2, ZNF438, SLC7A2, KMT5C, LCORL,
TXNDC12, CTHRC1, MYO1F, GBA1LP, NAE1, PPM1H, FXYD5, TMEM95, ZBTB7A, MIR4683, RAB24, MYH10, DTWD2, DDX46, ANTXR1, MIR3613, MUCL3, SLC25A42, PIEZO1, HDDC3, ZNF451, TBC1D9B, SLC27A2, SLC43A2, GALNT10,
COX8C, MSTO2P, UBE2Q1, EIF3D, NAT10, IMP4, SLC2A4, MSANTD3, CLOCK, ZSCAN12, FGFRL1, SINHCAF, LYSMD2, CFAP299, PRKCSH, ZNF765, TMEM175, FA2H, CHCHD1, ERAP1, PPM1J, BAZ2A, TNIP2, ZNF837, TMEM60,
SEC23A, TOP6BL, POLR3B, PAXBP1, SMIM7, ZNF251, SEPTIN7, PTH2, GFOD1, CMSS1, DCBLD1, PPIB, LYSMD3, ARHGAP22, PLEKHA5, RNF146, TP53I3, FOXD3, GCN1, NOL3, ENOSF1, SUB1, ADRA2C, PHF10, MICAL3,
MIR4513, MPLKIP, TMEM259, EXD1, SAGE1, NFE2L3, SMS, LRRC61, LIMD1, TBC1D4, B3GLCT, TDRD7, USP4, NLE1, TMEM184A, MT1IP, EVC, SEC24B, SNAR-G2, SNORD36A, SYCP2, FAM241A, BICD1, UBE2J1, KLHDC2,
PRSS33, ZNF140, PMS2P4, DOCK11, TRAPPC10, RUFY2, ZNF616, CYREN, COL27A1, RFESD, LOC100507600, SPOCK1, ZNF691, TPP1, BBS5, CPEB1, LOC100505478, B3GAT2, LOH12CR2, PITPNA, USP53, CRCP, UCK2, ZNF280A, CFAP418
